# Coro1a

Organism: Mus musculus
Source: miEAA, miRTarBase mature

microRNAs (2):
mmu-miR-124-3p mmu-miR-320-3p
